GO term: aspartate metabolic process
Species: Xenopus tropicalis
Database: Gene Ontology annotations
Description: The chemical reactions and pathways involving aspartate, the anion derived from aspartic acid, 2-aminobutanedioic acid.
Identifier: GO:0006531
Synonyms: aspartate metabolism
Parent terms: is a amino acid metabolic process; is a dicarboxylic acid metabolic process
Child terms with annotated genes: L-aspartate biosynthetic process (1); L-aspartate catabolic process (1)
Aspect: biological process
Evidence codes: IBA biological aspect of ancestor; IEA electronic annotation

Genes annotated directly (2):
- ddo (D-aspartate oxidase): involved in, IBA
- got1 (glutamic-oxaloacetic transaminase 1): acts upstream of or within, IEA

Further genes annotated to more specific terms (1):
- got2 (glutamic-oxaloacetic transaminase 2)
